# delta24-sterol reductase activity (GO:0050614)

Organism: Homo sapiens
Source: miEAA, GO Annotations indirect mature

microRNAs (43):
- hsa-miR-100-3p
- hsa-miR-1180-5p
- hsa-miR-1224-3p
- hsa-miR-124-3p
- hsa-miR-1260a
- hsa-miR-1260b
- hsa-miR-1299
- hsa-miR-130b-5p
- hsa-miR-155-5p
- hsa-miR-18a-3p
- hsa-miR-191-5p
- hsa-miR-192-5p
- hsa-miR-205-5p
- hsa-miR-215-5p
- hsa-miR-2276-5p
- hsa-miR-24-3p
- hsa-miR-335-5p
- hsa-miR-3911
- hsa-miR-4496
- hsa-miR-4658
- hsa-miR-4694-3p
- hsa-miR-4753-3p
- hsa-miR-4768-5p
- hsa-miR-4796-3p
- hsa-miR-484
- hsa-miR-488-3p
- hsa-miR-5093
- hsa-miR-510-3p
- hsa-miR-520g-3p
- hsa-miR-520h
- hsa-miR-532-3p
- hsa-miR-595
- hsa-miR-6128
- hsa-miR-642a-5p
- hsa-miR-6790-5p
- hsa-miR-6833-3p
- hsa-miR-6892-3p
- hsa-miR-711
- hsa-miR-7114-3p
- hsa-miR-7156-3p
- hsa-miR-875-3p
- hsa-miR-92a-3p
- hsa-miR-99a-5p
